protein binding (part 9 of 61)
Homo sapiens, Gene Ontology annotations

Binding to a protein.

Identifier: GO:0005515
Synonyms: protein amino acid binding
Parent terms: is a binding
Child terms with annotated genes: SNARE binding (98); opsonin binding (21); complement binding (25); farnesylated protein binding (1); G-protein alpha-subunit binding (31); fibronectin binding (29); p53 binding (71); opsin binding (5); dystroglycan binding (12); signaling receptor binding (1356); calmodulin binding (123); lamin binding (17); profilin binding (12); beta-catenin binding (105); cytoskeletal protein binding (962); transcription factor binding (592); Wnt-protein binding (31); growth factor binding (128); enzyme binding (2112); protein domain specific binding (603); cytokine binding (142); clathrin binding (47); cyclin binding (32); hemoglobin binding (9); GTP-dependent protein binding (24); beta-2-microglobulin binding (11); kininogen binding (2); heat shock protein binding (133); translation initiation factor binding (33); G-protein beta-subunit binding (24); G-protein gamma-subunit binding (2); haptoglobin binding (2); ubiquitin-like protein binding (112); copper-dependent protein binding (2); GTPase activating protein binding (12); apolipoprotein binding (18); very-low-density lipoprotein particle binding (5); inhibin binding (4); nodal binding (6); co-receptor binding (13); histone binding (172); identical protein binding (2226); X11-like protein binding (1); ATP-dependent protein binding (7); SMC family protein binding (1); laminin binding (25); proteoglycan binding (40); angiostatin binding (4); phosphatidylinositol 3-kinase binding (27); insulin binding (5); insulin receptor substrate binding (13); transmembrane transporter binding (148); S100 protein binding (14); alpha-catenin binding (11); gamma-catenin binding (12); dynein light chain binding (9); dynein heavy chain binding (14); dynein intermediate chain binding (37); TRAIL binding (5); SMAD binding (79)
Aspect: molecular function
Further genes annotated only to more specific terms: 1014
Evidence codes: IDA direct assay; IMP mutant phenotype; IPI physical interaction; ISS sequence or structural similarity; TAS traceable author statement

Genes annotated directly, continued:
- SELENOM: enables, IPI with MTUS2 PMID:25416956; IPI with NOTCH2NLA PMID:25416956; IPI with KRTAP12-3 PMID:32296183; IPI with HSPE1 PMID:32296183; 6 more
- TBX22: enables, IPI with VENTX PMID:25416956; IPI with TLX3 PMID:32296183; IPI with PROP1 PMID:32296183; IPI with VENTX PMID:32296183; 8 more
- FOXP4: enables, IPI with FOXP2 (occurs in nucleus) PMID:19907493; IPI with FOXP2 (occurs in nucleus) PMID:25027557; IPI with FOXP1 PMID:25027557; IPI with FOXP1 (occurs in nucleus) PMID:25027557; 8 more
- MAP3K3: enables, IPI with YWHAE PMID:12392720; IPI with YWHAQ PMID:14743216; IPI with YWHAB PMID:14743216; IPI with YWHAG PMID:14743216; 35 more
- OTOR: enables, IPI with FAM209A PMID:32296183
- SULT1C2: enables, IPI with TINF2 PMID:21044950
- GCGR: enables, IPI with GCG PMID:32371397; IPI with RAMP1 (occurs in plasma membrane) PMID:39083597; IPI with RAMP2 (occurs in plasma membrane) PMID:39083597; IPI with RAMP3 (occurs in plasma membrane) PMID:39083597
- RAD51D: enables, IPI with XRCC2 PMID:10749867; IPI with XRCC2 PMID:10871607; IPI with RAD51B PMID:11751635; IPI with RAD51C PMID:11751635; 83 more
- KARS1: enables, IPI with AIMP2 PMID:16189514; IPI with EPRS1 PMID:21220307; IPI with AIMP2 PMID:21536907; IPI with AIMP2 PMID:21900206; 38 more
- ANKRD2: enables, IPI with MAPK6 PMID:32296183
- TMEM9: enables, IPI with ATP6AP2 PMID:30374053; IPI with ATP6V0D1 PMID:30374053; IPI with UniProtKB:A5PKU2 PMID:32296183; IPI with C2CD2L PMID:32296183; 12 more
- DDX1: enables, IPI with CSTF2 PMID:11598190; IPI with HNRNPK PMID:12183465; IPI with UniProtKB:P04618 PMID:15567440; IPI with MBNL1 PMID:18335541; 13 more
- ZNF410: enables, IPI with BLZF1 PMID:20211142; IPI with FSD2 PMID:25416956; IPI with GOLGA2 PMID:25416956; IPI with TRAF2 PMID:25416956; 60 more
- SUPT4H1: enables, IPI with SUPT5H PMID:10075709; IPI with SUPT5H PMID:17404243; IPI with SUPT5H PMID:24981860; IPI with SUPT5H PMID:25416956; 7 more
- SLC5A8: enables, IPI with PDZK1 PMID:30604288
- TGOLN2: enables, IPI with NCK1 PMID:17474147; IPI with KRTAP10-9 PMID:25416956; IPI with AGT PMID:32814053; IPI with KLKB1 PMID:32814053; 3 more
- CHUK: enables, IPI with RELA PMID:10521409; IPI with NFKBIA PMID:10733566; IPI with NFKB1 PMID:11297557; IPI with IKBKB PMID:11971985; 111 more
- SAR1A: enables, IPI with UniProtKB:O35789 PMID:19181664; IPI with UniProtKB:Q01405 PMID:19822759; IPI with SEC23B PMID:26522472; IPI with SAR1B PMID:28514442; 73 more
- IFT52: enables, IPI with IFT88 PMID:26980730; IPI with IFT46 PMID:26980730; IPI with USH1G PMID:31637240; ISS
- IQCF3: enables, IPI with UBQLN2 PMID:32296183
- ACTL6A: enables, IPI with YY1 PMID:18026119; IPI with YY1 PMID:27705803; IPI with CCT6B PMID:28514442; IPI with DPF2 PMID:28533407; 4 more
- TBC1D22A: enables, IPI with YWHAQ, YWHAB, YWHAG, YWHAE PMID:23572552; IPI with ACBD3 PMID:23572552; IPI with PEX1 PMID:32814053; IPI with WFS1 PMID:32814053; 3 more
- ZNF296: enables, IPI with GIPC1 PMID:32814053; IPI with CRYAA PMID:32814053; IPI with FGFR3 PMID:32814053; IPI with GRN PMID:32814053; 7 more
- BATF2: enables, IPI with DAZAP2 PMID:16189514; IPI with DAZAP2 PMID:19060904; IPI with JUN PMID:19074269; IPI with JUNB PMID:21988832; 17 more
- SSX4: enables, IPI with HIF1A PMID:16189514; IPI with HIF1A PMID:31515488; IPI with FLACC1 PMID:32296183; IPI with C14orf119 PMID:32296183; 2 more
- SLC3A1: enables, IPI with SLC7A9 PMID:12167606; IPI with SLC7A9 PMID:32494597
- CCDC102A: enables, IPI with LACTB PMID:28514442; IPI with LACTB PMID:33961781
- PTTG1IP: enables, IPI with LDLRAD1 PMID:25416956; IPI with CLEC7A PMID:25416956; IPI with SLC22A23 PMID:32296183; IPI with TMPRSS2 PMID:32296183; 10 more
- NSF: enables, IPI with PTPN9 PMID:15322554; IPI with NAPA PMID:15322554; IPI with NCKAP1L PMID:16417406; IPI with GABBR2 PMID:16724110; 8 more
- SSTR5: enables, IPI with SSTR1 PMID:15247250; IPI with SSTR2 PMID:18653781; IPI with SSTR4 (occurs in membrane) PMID:19426801; IPI with GRID2IP PMID:36115835; 24 more
- AP4B1: enables, IPI with TEPSIN PMID:22472443; IPI with ZNF576 PMID:25416956; IPI with TEPSIN PMID:26542808; IPI with TEPSIN PMID:26756312; 5 more
- ZCCHC3: enables, IPI with CGAS PMID:30135424; IPI with RIGI PMID:30193849; IPI with IFIH1 PMID:30193849
- TSACC: enables, IPI with FOXP2 PMID:25416956; IPI with FOXP2 PMID:32296183; IPI with LIX1 PMID:32296183; IPI with KLF11 PMID:32814053; 4 more
- HK2: enables, IPI with UBQLN1 PMID:16189514; IPI with TIGAR PMID:23185017; IPI with MAGEA12 PMID:25416956; IPI with UBQLN1 PMID:25416956; 1 more
- SNAP25: enables, IPI with RIMS1 PMID:11438518; IPI with ZDHHC17 (occurs in perinuclear region of cytoplasm) PMID:15603740; IPI with STX11 PMID:16169070; IPI with STX1A PMID:16169070; 20 more
- MARCHF9 (membrane associated ring-CH-type finger 9): enables, IPI with GRID2IP PMID:36115835; IPI with MPDZ PMID:36115835; IPI with DLG4 PMID:36115835; IPI with TJP1 PMID:36115835; 16 more
- ARAF (A-Raf proto-oncogene, serine/threonine kinase): enables, IPI with MAP2K2 PMID:11909642; IPI with TIMM44 PMID:12620389; IPI with PRPF6 PMID:12620389; IPI with NUDT14 PMID:12620389; 55 more
- MSH3: enables, IPI with PCNA PMID:11005803; IPI with MSH2 PMID:14657349; IPI with MSH2 PMID:16025128; IPI with MSH2 PMID:19377479; 10 more
- PHF12: enables, IPI with TLE5 PMID:11390640; IPI with UniProtKB:Q60520 PMID:11390640; IPI with MORF4L1 PMID:22244764; IPI with MORF4L1 PMID:25416956; 3 more
- ARL6IP5: enables, IPI with RNF185 PMID:25416956; IPI with MIEF1 PMID:32296183
- CDK8: enables, IPI with MAML1 PMID:15546612; IPI with E2F1 PMID:18794899; IPI with CCNC PMID:19047373; IPI with CCNC PMID:19914168; 17 more
- MYF6: enables, IPI with TCF12 PMID:21516116; IPI with TCF12 PMID:33961781
- DEFB131A: enables, IPI with SGTA PMID:32296183
- FLOT2: enables, IPI with FLOT1 (occurs in nucleus; occurs in uropod; occurs in endomembrane system; occurs in plasma membrane) PMID:17113085; IPI with KIF9 PMID:21119006; IPI with FLOT1 PMID:21696602; IPI with FLOT1 (occurs in nucleus; occurs in uropod; occurs in endomembrane system; occurs in plasma membrane) PMID:24167781; 3 more
- AK3: enables, IPI with APPBP2 PMID:25416956; IPI with FBLN1 PMID:32296183; IPI with KRTAP10-8 PMID:32296183; IPI with APPBP2 PMID:32296183; 7 more
- CSN1S1: enables, IPI with UBQLN2 PMID:32296183
- NDC1 (NDC1 transmembrane nucleoporin): enables, IPI with PR:Q3TUD9 (has input PR:Q3TUD9) PMID:28811369
- ITGA7: enables, IPI with CIB2 PMID:22779914
- STRADA: enables, IPI with STK11 PMID:12805220; IPI with STK11 PMID:14676191; IPI with STK11 PMID:19513107; IPI with CAB39 PMID:19513107; 14 more
- ZNF597: enables, IPI with CIB3 PMID:32296183; IPI with SYT17 PMID:32296183; IPI with IRAK4 PMID:32296183; IPI with UniProtKB:G5E9A7 PMID:32814053; 7 more
- CHI3L1: enables, IPI with IL13RA2 (occurs in cell surface) PMID:23972995; IPI with IL13RA2 (occurs in cell surface) PMID:27629921; IPI with IL13RA2 (occurs in cell surface) PMID:28143526; IPI with LGALS3 PMID:29427412
- HCCS: enables, IPI with AGK PMID:28514442; IPI with ASCC3 PMID:28514442; IPI with SNX1 PMID:32296183; IPI with SENP2 PMID:32296183; 6 more
- TCEA1: enables, IPI with POLR2A (occurs in nucleus) PMID:20178742; IPI with PAF1 PMID:20178742; IPI with LEO1 PMID:20178742; IPI with POLR2A (occurs in nucleus) PMID:20562857; 4 more
- SETBP1: enables, IPI with UniProtKB:G2XKQ0 PMID:25416956; IPI with UBE2I PMID:25416956; IPI with YAF2 PMID:25416956; IPI with SPANXD PMID:25416956; 9 more
- MANSC1 (MANSC domain containing 1): enables, IPI with VSTM1 PMID:32296183
- CIRSR: enables, IPI with U2AF1 PMID:15652350; IPI with SRSF2 (occurs in nucleus) PMID:15652350; IPI with SRSF1 PMID:15652350; IPI with RP9 PMID:15652350; 6 more
- APOBEC3B: enables, IPI with CDK4 (occurs in nucleus) PMID:31217276; IPI with AGR2 PMID:32296183; IPI with BNIP2 PMID:32296183
- ZNF417: enables, IPI with ZBTB43 PMID:16189514; IPI with TRIM37 PMID:16189514; IPI with MDFI PMID:16189514; IPI with BEGAIN PMID:16189514; 199 more
- DEFB118: enables, IPI with GUCA1A PMID:32296183
- LRATD1: enables, IPI with ARHGEF5 PMID:32296183; IPI with CYGB PMID:32296183; IPI with ATXN10 PMID:32814053
- KIR2DS1 (killer cell immunoglobulin like receptor, two Ig domains and short cytoplasmic tail 1): enables, IPI with HLA-C PMID:18624290; IPI with HLA-C PMID:28546555
- FXYD7: enables, IPI with SGTA PMID:25416956; IPI with APPBP2 PMID:25416956; IPI with SGTA PMID:32296183; IPI with APPBP2 PMID:32296183
- ADNP2: enables, IPI with CBX1 PMID:21888893; IPI with CBX3 PMID:21888893; IPI with CBX1 PMID:24981860; IPI with CBX1 PMID:27705803; 5 more
- SUB1: enables, IPI with CSTF2 PMID:11389848; IPI with SDCBP PMID:32296183; IPI with ABCD3 PMID:32814053; IPI with PABIR3 PMID:32814053; 1 more
- STOX1: enables, IPI with GORASP2 PMID:25416956; IPI with GORASP2 PMID:31515488; IPI with POU2F1 PMID:32296183; IPI with ADARB1 PMID:32296183; 3 more
- APOD: enables, IPI with UniProtKB:A8KA83 PMID:25416956; IPI with CREB3 PMID:25910212; IPI with VAPA PMID:25910212; IPI with MAZ PMID:28514442; 49 more
- PSMG2: enables, IPI with PSMA7 PMID:16251969; IPI with PSMG1 PMID:16251969; IPI with PSMA5 PMID:16251969; IPI with TCF4 PMID:25416956; 9 more
- PRAF2: enables, IPI with EBAG9 PMID:32296183; IPI with ABHD16A PMID:32296183; IPI with CD79A PMID:32296183; IPI with HIBADH PMID:32296183; 21 more
- SST: enables, IPI with APP PMID:28650319; IPI with ATP1B1 PMID:31136617; IPI with APP PMID:32814053; IPI with APP PMID:32915532
- HLA-DQB1: enables, IPI with HLA-DQA1 PMID:14769912; IPI with HLA-DQA1 PMID:17629515; IPI with HLA-DQA1 PMID:29997244; IPI with HLA-DQA1 PMID:33961781
- KCNJ5 (potassium inwardly rectifying channel subfamily J member 5): enables, IPI with DRD2 PMID:12297500; IPI with DRD4 PMID:12297500; IPI with KCNJ6 PMID:12297500; IPI with KCNJ3 PMID:12297500; 2 more
- GHRHR: enables, IPI with GHRH PMID:1333056; IPI with GRID2IP PMID:36115835; IPI with MPDZ PMID:36115835; IPI with DLG4 PMID:36115835; 19 more
- PAQR5: enables, IPI with SYNE4 PMID:25416956; IPI with PHYHIP PMID:28514442; IPI with SGPL1 PMID:32296183; IPI with IL3RA PMID:32296183; 4 more
- G2E3: enables, IPI with RPS15 PMID:25416956; IPI with SPECC1L PMID:28514442; IPI with WFS1 PMID:32814053; IPI with NEFL PMID:32814053; 5 more
- OLA1: enables, IPI with UniProtKB:P04591-PRO_0000038593 PMID:22190034
- TRAPPC6B: enables, IPI with TRAPPC3 PMID:16908848; IPI with TRAPPC3 PMID:18930054
- DSCR8: enables, IPI with ADAMTSL4 PMID:25416956; IPI with UniProtKB:Q6FHY5 PMID:32296183
- IL20RA: enables, IPI with IL20 PMID:22802649
- GLE1: enables, IPI with EIF3F PMID:18724935; IPI with EIF3F PMID:24243016; IPI with ODAD3 PMID:32814053; IPI with FANCG PMID:32814053; 53 more
- DCTN2: enables, IPI with MAPRE1 PMID:10226031; IPI with GADD45A PMID:16189514; IPI with BICD1 PMID:17139249; IPI with HTT PMID:17500595; 31 more
- TBC1D4: enables, IPI with YWHAZ PMID:15161933; IPI with YWHAZ PMID:28514442; IPI with YWHAE PMID:33961781; IPI with YWHAZ PMID:33961781; 5 more
- PLAAT1 (phospholipase A and acyltransferase 1): enables, IPI with HGS PMID:32296183; IPI with TLX3 PMID:32296183; IPI with GPANK1 PMID:32296183; IPI with POU6F2 PMID:32296183; 3 more
- TTC3: enables, IPI with AKT1 PMID:20059950; IPI with AKT2 PMID:20059950; IPI with AKT3 PMID:20059950; IPI with SMURF2 PMID:30696809
- DNAJB1: enables, IPI with UniProtKB:Q62392 PMID:17024176; IPI with TERF1 PMID:21044950; IPI with CDC37 PMID:21163940; IPI with HSPA8 PMID:23921388; 16 more
- SLC6A17: enables, IPI with BNIP3 PMID:32296183
- ERCC5: enables, IPI with NTHL1 PMID:15358233; IPI with ERCC6 PMID:16246722; IPI with GADD45A PMID:17268471; IPI with BRCA1 PMID:26833090; 9 more
- EIF3H: enables, IPI with DISC1 PMID:12812986; IPI with ABI3 PMID:16189514; IPI with DISC1 PMID:17043677; IPI with EIF3F PMID:18599441; 30 more
- ANK2: enables, IPI with SPTBN1 PMID:15262991; IPI with RHBG PMID:15611082; IPI with SLC8A1 PMID:16292983; IPI with SLC8A1 PMID:17178715; 10 more
- MTUS2: enables, IPI with C1orf216 PMID:16189514; IPI with PSMA1 PMID:19060904; IPI with UniProtKB:P70096 PMID:19543227; IPI with MAPRE1 PMID:19543227; 436 more
- LRRN3: enables, IPI with CALML5 PMID:28514442; IPI with CALML5 PMID:33961781
- ZDHHC9: enables, IPI with CREB3 PMID:25910212
- MYOT: enables, IPI with FLNC PMID:11038172; IPI with LRP12 PMID:12809483; IPI with FLNB PMID:16076904; IPI with FLNA PMID:16076904; 28 more
- MEIS2: enables, IPI with TLX1 PMID:19559479; IPI with PBX1 PMID:20211142; IPI with PBX1 PMID:20553494; IPI with UniProtKB:P03363 PMID:22458338; 42 more
- FBXL19 (F-box and leucine rich repeat protein 19): enables, IPI with UniProtKB:P14719 PMID:22660580; IPI with NCK2 PMID:32296183; IPI with SORBS3 PMID:32296183; IPI with PSME3 PMID:32296183; 6 more
- VAV1: enables, IPI with LCP2 PMID:10347175; IPI with UniProtKB:P03406 PMID:10394361; IPI with SH3BP2 PMID:11390470; IPI with LAT PMID:12186560; 16 more
- UPK2: enables, IPI with KASH5 PMID:25416956; IPI with SLC22A23 PMID:32296183; IPI with BSCL2 PMID:32296183; IPI with TNFSF11 PMID:32296183; 29 more
- KCTD2: enables, IPI with GLRA3 PMID:28514442; IPI with GLRA3 PMID:33961781
- SMARCC2 (SWI/SNF related BAF chromatin remodeling complex subunit C2): enables, IPI with RCOR1 PMID:12192000; IPI with SMARCD1 PMID:12917342; IPI with CHD7 PMID:20130577; IPI with TERF2IP PMID:21044950; 19 more
- CENPF: enables, IPI with NDEL1 (occurs in kinetochore) PMID:17043677; IPI with NUP107 PMID:17363900; IPI with NUP133 PMID:17363900; IPI with NDEL1 PMID:17600710; 9 more
- MAGED2: enables, IPI with JAK3 PMID:25852190; IPI with DNAJB1 PMID:27120771; IPI with GNAS PMID:27120771; IPI with JAK3 PMID:32707033; 1 more
- PTTG1: enables, IPI with ESPL1 PMID:12194817; IPI with ESPL1 PMID:20360068; IPI with ESPL1 PMID:24781523; IPI with ESPL1 PMID:26496610; 2 more
- EXOSC3: enables, IPI with EXOSC2 (occurs in exosome (RNase complex)) PMID:11719186; IPI with EXOSC5 (occurs in exosome (RNase complex)) PMID:12419256; IPI with DHX36 PMID:14731398; IPI with EXOSC8 PMID:15231747; 44 more
- EGR2: enables, IPI with HCFC1 PMID:14532282
- PLEKHF2: enables, IPI with PRKAR1A PMID:16189514; IPI with MAX PMID:16189514; IPI with UBE2Z PMID:16189514; IPI with MBIP PMID:16189514; 155 more
- TCF21: enables, IPI with SDCBP PMID:32296183; IPI with MYOD1 PMID:32296183; IPI with TCF12 PMID:32296183; IPI with APP PMID:32814053
- HLA-DQA1: enables, IPI with HLA-DQB1 PMID:14769912; IPI with HLA-DQB1 PMID:17629515; IPI with HLA-DQB1 PMID:29997244; IPI with HLA-DQB1 PMID:33961781
- CSE1L: enables, IPI with TP53 PMID:17719542; IPI with URM1 PMID:21209336; IPI with VAMP5 PMID:30833792; IPI with P2RY6 PMID:30833792; 3 more
- TRPM4: enables, IPI with S100A8 PMID:31837246; IPI with S100A6 PMID:31837246; IPI with S100A4 PMID:31837246; IPI with S100A2 PMID:31837246; 4 more
- EPAS1: enables, IPI with ARNT PMID:11018023; IPI with ARNT PMID:14668441; IPI with ARNT PMID:16181639; IPI with SP1 PMID:17024177; 21 more
- ADAMTS13 (ADAM metallopeptidase with thrombospondin type 1 motif 13): enables, IPI with VWF PMID:12775718; IPI with VWF PMID:16221672; IPI with VWF PMID:18492805; IPI with VWF PMID:25512528
- KRT14 (keratin 14): enables, IPI with KRT5 PMID:10852826; IPI with PKP1 PMID:10852826; IPI with TRADD PMID:11684708; IPI with KRT5, EPPK1 PMID:15671067; 37 more
- RAB3GAP1: enables, IPI with LMAN1 PMID:22337587; IPI with UBXN6 PMID:22337587
- EMB: enables, IPI with BCS1L PMID:33961781
- EVA1B: enables, IPI with SGTA PMID:25416956; IPI with CYSRT1 PMID:32296183; IPI with SGTA PMID:32296183; IPI with HOXA1 PMID:32296183; 4 more
- ISL1: enables, IPI with LHX4 PMID:20211142; IPI with SSBP4 PMID:20211142; IPI with ZNF511 PMID:25416956; IPI with LHX4 PMID:28514442; 9 more
- TBCCD1: enables, IPI with LURAP1L PMID:32296183
- PAXIP1: enables, IPI with NUPR1 PMID:11940591; IPI with TP53BP1 PMID:15456759; IPI with WDR5 (occurs in nucleus) PMID:17178841; IPI with RBBP5 (occurs in nucleus) PMID:17178841; 24 more
- EEF1A1: enables, IPI with YWHAZ PMID:15161933; IPI with RAD23A PMID:16712842; IPI with ZBTB16 PMID:16828757; IPI with MDM2 (occurs in cytoplasm) PMID:17373842; 22 more
- NEUROG2: enables, IPI with PFDN5 PMID:32296183
- PYM1: enables, IPI with MAGOH PMID:16209946; IPI with MAGOH PMID:18026120; IPI with RBM8A PMID:18026120; IPI with MAGOH PMID:18066079; 12 more
- CCDC137 (coiled-coil domain containing 137): enables, IPI with TERF2 PMID:21044950
- MTNAP1: enables, IPI with FLNA PMID:32814053; IPI with PIAS4 PMID:32814053; IPI with MYG1 PMID:32814053
- TENT5C: enables, IPI with RHOXF2 PMID:25416956; IPI with PABPC1, BCCIP PMID:28931820; IPI with PLK4, CEP192 PMID:32433990
- STOML3: enables, IPI with UPK2 PMID:32296183; IPI with UniProtKB:Q08AM2 PMID:32296183; IPI with ZDHHC24 PMID:32296183; IPI with JAGN1 PMID:32296183; 2 more
- TBC1D10A: enables, IPI with NHERF2 PMID:11285285; IPI with NHERF1 PMID:20937695; IPI with ACD PMID:21044950; IPI with GABARAPL1 PMID:22354992; 28 more
- AHSA1 (activator of HSP90 ATPase activity 1): enables, IPI with HSP90AA1 PMID:12604615; IPI with UniProtKB:P15705 PMID:12604615; IPI with GCH1 PMID:16696853; IPI with HSP90AA1 PMID:19875381; 9 more
- ZNF558: enables, IPI with EFEMP2 PMID:32296183; IPI with UBTFL1 PMID:32296183; IPI with CLK2 PMID:32296183; IPI with MFAP1 PMID:32296183; 6 more
- AKR1C8: enables, IPI with PRPF40A PMID:32814053; IPI with LAMP2 PMID:32814053; IPI with CASP6 PMID:32814053; IPI with COQ8A PMID:32814053; 1 more
- RAD51: enables, IPI with BRCA2 PMID:10551859; IPI with BLM PMID:11309417; IPI with XRCC3 PMID:11842113; IPI with BRCA1 PMID:12242698; 70 more
- DEFB128 (defensin beta 128): enables, IPI with FAM209A PMID:32296183
- NCAPG: enables, IPI with NCAPD2 PMID:12138188; IPI with NCAPH PMID:17268547; IPI with NCAPD2 PMID:17268547; IPI with NCAPH PMID:24981860; 5 more
- FEM1B: enables, IPI with PPM1F PMID:11559703; IPI with HIF1AN PMID:17003112; IPI with CHEK1 PMID:19330022
- PCLAF: enables, IPI with PCNA PMID:21628590; IPI with BRCA1 PMID:21673012; IPI with PCNA PMID:23000965; IPI with PCNA PMID:25762514; 5 more
- CD300E: enables, IPI with CD300LB PMID:20959446; IPI with CD300LB PMID:29051512; IPI with UniProtKB:A5PKU2 PMID:32296183; IPI with CTXN3 PMID:32296183; 1 more
- DUX4L9: enables, IPI with MYF5 PMID:19829708; IPI with IPO13 PMID:26816005; IPI with C1QBP PMID:26816005; IPI with C1QBP PMID:36882853
- CDC25C: enables, IPI with CHEK1 PMID:11836499; IPI with MARK3 PMID:12941695; IPI with YWHAZ PMID:15161933; IPI with CHEK1 PMID:16330544; 19 more
- GZMK (granzyme K): enables, IPI with TMBIM6 PMID:32296183
- IRX2-DT: enables, IPI with CIDEB PMID:32296183
- MAP3K7: enables, IPI with TRAF6 PMID:10094049; IPI with TAB1 PMID:11460167; IPI with TAB2 PMID:11460167; IPI with MAPK8 PMID:11865055; 58 more
- TCF7: enables, IPI with CTNNB1 PMID:16442529; IPI with SOX13 PMID:17218525; IPI with CTNNB1 PMID:17510365; IPI with DAZAP2 PMID:19304756; 5 more
- PRB2: enables, IPI with ASPH PMID:32296183; IPI with MIEF2 PMID:32296183
- CSNK1G3: enables, IPI with KRTAP10-10 PMID:32296183; IPI with DRICH1 PMID:32296183; IPI with MDFI PMID:32296183; IPI with CSNK1G1 PMID:33961781; 1 more
- PDSS2: enables, IPI with PDSS1 PMID:16262699
- PLXNB3: enables, IPI with MET PMID:15184888; IPI with MST1R PMID:15184888; IPI with RIT2 PMID:16122393; IPI with PLXNB3 PMID:16122393; 2 more
- PABIR1: enables, IPI with TERF2IP PMID:21044950; IPI with PPP2R2A PMID:26496610; IPI with PPP2R1A, PPP2R2A, PPP2CA PMID:27588481; IPI with PPP2R2A PMID:28330616; 3 more
- ELOA: enables, IPI with PLK4 PMID:25416956; IPI with KRT40 PMID:25416956; IPI with HOMEZ PMID:25416956; IPI with CEP57L1 PMID:25416956; 41 more
- EPCIP: enables, IPI with PKD1 PMID:37681898; IPI with PKD1 (occurs in cilium) PMID:37681898
- EML1: enables, IPI with ISG20L2 PMID:16189514; IPI with ISG20L2 PMID:19060904; IPI with FXR1 PMID:21653829; IPI with NUDC PMID:25036637; 4 more
- TRIP10: enables, IPI with FASLG PMID:16318909; IPI with DAAM1 PMID:16630611; IPI with TINF2 PMID:21044950; IPI with ARHGAP44 PMID:25416956; 29 more
- AKAIN1: enables, IPI with ROPN1 PMID:32296183
- PIH1D1: enables, IPI with TSC22D4 PMID:16189514; IPI with FBL PMID:17636026; IPI with UniProtKB:P60122 PMID:17636026; IPI with NOP58 PMID:17636026; 30 more
- PLXNB1: enables, IPI with RND1 PMID:12730235; IPI with RND3 PMID:14732713; IPI with RND1 PMID:14732713; IPI with MET PMID:15184888; 35 more
- ZNF20: enables, IPI with FSD2 PMID:25416956; IPI with KRT38 PMID:25416956; IPI with CCNDBP1 PMID:25416956; IPI with KRTAP10-5 PMID:25416956; 49 more
- MCM9: enables, IPI with RAD51 PMID:23401855; IPI with MCM8 PMID:26215093; IPI with MSH3, MLH1, MSH2, MSH6 PMID:26300262; IPI with MLH1 (occurs in nucleus) PMID:26300262; 6 more
- SRY: enables, IPI with NHERF2 PMID:16166090; IPI with NHERF2 PMID:9054412
- TGIF1: enables, IPI with CTBP2 PMID:16189514; IPI with LGALS8 PMID:18511908; IPI with PML PMID:18511908; IPI with CTBP2 PMID:21516116; 18 more
- PDZK1IP1 (PDZK1 interacting protein 1): enables, IPI with UniProtKB:A5PKU2 PMID:32296183; IPI with MYADML2 PMID:32296183; IPI with SDCBP PMID:32296183; IPI with C2CD2L PMID:32296183; 80 more
- COXFA4: enables, IPI with PARK7 (occurs in brain) PMID:19822128; IPI with RAB5IF PMID:31536960; IPI with DPF1 PMID:32814053
- AQR: enables, IPI with ZNF830 PMID:22365833; IPI with WDR83 PMID:22365833; IPI with PPIE PMID:24981860; IPI with ZNF830 PMID:25599396; 9 more
- SRSF8: enables, IPI with SRPK2 PMID:23602568; IPI with SRPK1 PMID:23602568; IPI with CLK3 PMID:32296183; IPI with KRTAP12-2 PMID:32296183; 4 more
- SMIM2: enables, IPI with UBQLN1 PMID:25416956; IPI with UBQLN2 PMID:32296183
- CHRM2: enables, IPI with RAMP1 (occurs in plasma membrane) PMID:39083597
- PTCD1: enables, IPI with SYP PMID:32296183; IPI with GEMIN4 PMID:32296183; IPI with MTUS2 PMID:32296183; IPI with NFKBID PMID:32296183; 5 more
- HSPA9: enables, IPI with DNAJA3 PMID:10411904; IPI with DNAJA3 PMID:15520177; IPI with EGFR PMID:15657067; IPI with TP53 PMID:17184779; 26 more
- USP22 (ubiquitin specific peptidase 22): enables, IPI with ATXN7L3 PMID:18206972; IPI with AASDHPPT PMID:19615732; IPI with FUBP1 PMID:21779003; IPI with NFATC2 PMID:24561192; 12 more
- IL32: enables, IPI with PRTN3 PMID:16488976; IPI with CEBPA PMID:23814099; IPI with PRKCD (occurs in cytosol) PMID:23814099; IPI with IL32 PMID:24396867; 2 more
- TVP23B: enables, IPI with SLC10A1 PMID:32296183; IPI with SYT16 PMID:32296183; IPI with SLC10A6 PMID:32296183; IPI with SHISA5 PMID:32296183; 16 more
- DLG2: enables, IPI with ERBB4 PMID:10725395; IPI with LRP2 PMID:12713445; IPI with UniProtKB:P35561 (occurs in cell cortex) PMID:15304517; IPI with ABCA1 PMID:16192269; 279 more
- SEMA3E: enables, IPI with PLXND1 PMID:17318185
- SNCA: enables, IPI with SNCAIP (occurs in Lewy body) PMID:10319874; IPI with TH PMID:11943812; IPI with SNCAIP PMID:11956199; IPI with SNCAIP (occurs in Lewy body) PMID:12044636; 192 more
- PTPRA: enables, IPI with UniProtKB:P00523 PMID:10698938; IPI with SRC PMID:10698938; IPI with UniProtKB:P00523 PMID:11923305; IPI with SRC PMID:11923305; 16 more
- RPP40: enables, IPI with RPP14 PMID:15096576; IPI with RPP21 PMID:15096576; IPI with RPP21 PMID:30454648; IPI with UniProtKB:Q6FHY5 PMID:32296183; 3 more
- PRPF6: enables, IPI with ARAF PMID:12620389; IPI with CD2BP2 PMID:15840814; IPI with SART1 PMID:16723661; IPI with PRPF3 PMID:16723661; 36 more
- TRPC6: enables, IPI with MX1 PMID:15757897; IPI with SNF8 PMID:23171048
- GORASP2: enables, IPI with NQO2 PMID:16189514; IPI with PRPS1 PMID:16189514; IPI with PCBD1 PMID:16189514; IPI with TRAF2 PMID:16189514; 218 more
- PRKX: enables, IPI with SMAD6 PMID:16491121; IPI with PRKAR1A PMID:16491121; IPI with GPKOW PMID:16491121; IPI with PKD1 PMID:17980165; 2 more
- RAB4B: enables, IPI with EXOC5 PMID:25416956; IPI with UniProtKB:A0A087WZT3 PMID:32296183; IPI with EXOC5 PMID:32296183; IPI with CDC45 PMID:32296183; 3 more
- MATCAP1: enables, IPI with ZBTB8B PMID:32296183
- SYT1: enables, IPI with CACNB4 PMID:16525042; IPI with SCAMP5 PMID:19234194; IPI with S100A13 PMID:19284995; IPI with IKBKG PMID:20098747; 17 more
- NACC2 (NACC family member 2): enables, IPI with MTA2 PMID:22926524; IPI with MTA1 PMID:22926524; IPI with CHD4 PMID:22926524; IPI with MTA3 PMID:22926524; 1 more
- DDX11L8 (DEAD/H-box helicase 11 like 8 (pseudogene)): enables, IPI with UniProtKB:P29991-PRO_0000308465 PMID:21911577
- MAGI1: enables, IPI with RAPGEF2 PMID:11168587; IPI with KIF1B PMID:12097473; IPI with UniProtKB:P03126 PMID:12444549; IPI with UniProtKB:P06463 PMID:12444549; 376 more
- PSMG3: enables, IPI with PSMA2 PMID:17189198; IPI with PSMB4 PMID:17189198; IPI with PSMB3 PMID:17189198; IPI with UniProtKB:Q8NAJ2 PMID:28514442; 1 more
- TRAPPC1: enables, IPI with TRAPPC3 PMID:28514442; IPI with TRAPPC3 PMID:32296183; IPI with TRAPPC3 PMID:33961781; IPI with TRAPPC3 PMID:35271311
- ISX: enables, IPI with GSC2 PMID:32296183; IPI with POU6F2 PMID:32296183; IPI with ROR2 PMID:32296183; IPI with DAZAP2 PMID:32296183; 1 more
- MCU: enables, IPI with MICU1 PMID:21685886; IPI with MICU1 PMID:23101630; IPI with MICU1 (occurs in mitochondrion) PMID:23101630; IPI with MCUR1 PMID:23178883; 12 more
- TTC39B: enables, IPI with MEOX2 PMID:25416956; IPI with VAPB PMID:32296183; IPI with VAPB PMID:33961781; IPI with VAPB PMID:40205054
- HDDC2: enables, IPI with UniProtKB:Q76353 PMID:22190034; IPI with POMC PMID:32296183; IPI with LCN2 PMID:32296183; IPI with IKBKG PMID:32296183
- HSPA1B: enables, IPI with BAG5 PMID:15603737; IPI with SNCA PMID:15671022; IPI with SNCA PMID:18975920; IPI with UniProtKB:Q9CRB9 PMID:21081504; 20 more
- TRO: enables, IPI with BYSL PMID:9560222
- BMPR2: enables, IPI with BMP4 PMID:12045205; IPI with UniProtKB:P08607 PMID:15188402; IPI with UniProtKB:P68404 PMID:15188402; IPI with CAV1 PMID:15657086; 8 more
- ZNF224: enables, IPI with DEPDC1 PMID:20587513; IPI with MAGEA8 PMID:32296183; IPI with CARD9 PMID:32296183; IPI with FANCL PMID:32296183
- SMAD9 (SMAD family member 9): enables, IPI with LEMD3 PMID:15231748; IPI with SMAD4 PMID:16189514; IPI with KDM1A PMID:23455924; IPI with PRMT6 PMID:23455924; 9 more
- PSMF1: enables, IPI with CD2BP2 PMID:16000308; IPI with RBFOX1 PMID:16713569; IPI with LDOC1 PMID:19060904; IPI with PAK5 PMID:19060904; 18 more
- S100A10: enables, IPI with ANXA2 PMID:14699089; IPI with AHNAK PMID:14699089; IPI with ANXA2 PMID:23091277; IPI with UniProtKB:P19620 PMID:23091277; 15 more
- ZNF791: enables, IPI with WFS1 PMID:32814053; IPI with GRN PMID:32814053
- ZNF521: enables, IPI with RARS1 PMID:32296183; IPI with EIF1AD PMID:32296183; IPI with ZNF423 PMID:33961781; IPI with ZNF423 PMID:40205054
- LRRC4B: enables, IPI with SNTG1 PMID:33961781; IPI with MPDZ PMID:36115835; IPI with DLG4 PMID:36115835; IPI with TJP1 PMID:36115835; 17 more
- EGFL8: enables, IPI with F13A1 PMID:32814053; IPI with CRYAA PMID:32814053; IPI with VWF PMID:32814053; IPI with HSPD1 PMID:32814053; 6 more
- RND2: enables, IPI with RACGAP1 PMID:12590651; IPI with UniProtKB:Q8R511 PMID:14732713; IPI with USP47 PMID:28514442; IPI with PLXNB2 PMID:29040270; 2 more
- TRMT61B: enables, IPI with IRF7 PMID:21903422; IPI with FAM9B PMID:25416956; IPI with IRF7 PMID:30833792; IPI with FAM9B PMID:31515488; 2 more
- CFAP206: enables, IPI with UBXN11 PMID:16189514; IPI with SOX30 PMID:21516116; IPI with C1orf94 PMID:21516116; IPI with SOX30 PMID:25416956; 61 more
- TOMM40: enables, IPI with TIMM29 PMID:27554484; IPI with BCAP31 PMID:31206022; IPI with ATG2A PMID:31412244
- OTX1: enables, IPI with RBPMS PMID:16189514; IPI with MDFI PMID:16189514; IPI with KRTAP4-12 PMID:16189514; IPI with CHIC2 PMID:16189514; 172 more
- ZNF18 (zinc finger protein 18): enables, IPI with CCNC PMID:21516116; IPI with CCNC PMID:25416956; IPI with TTC32 PMID:25416956; IPI with ZNF446 PMID:32296183; 1 more
- MGST2: enables, IPI with CREB3 PMID:25910212; IPI with SEC22B PMID:32296183; IPI with UniProtKB:P16619 PMID:32296183; IPI with PLN PMID:32296183; 18 more
- HCST: enables, IPI with KLRK1 PMID:10426994; IPI with CD300H PMID:26221034; IPI with STARD3NL PMID:32296183; IPI with VSTM1 PMID:32296183; 2 more
- SLC27A1: enables, IPI with EPRS1 PMID:28178239; IPI with DGAT2 PMID:30970241
- PASK: enables, IPI with UniProtKB:P13834 PMID:16275910; IPI with EEF1A1 PMID:17595531; IPI with UniProtKB:P02542 PMID:21418524; IPI with LMNA PMID:21418524; 7 more
- ADGRV1: enables, IPI with UniProtKB:Q9ES64-3 PMID:16301216; IPI with USH1C (occurs in cytoplasm) PMID:16301216; IPI with WHRN PMID:16434480; IPI with PDZD7 PMID:20440071
- ZNF239: enables, IPI with CEP70 PMID:25416956; IPI with KRTAP10-6 PMID:32296183; IPI with WTAP PMID:32296183; IPI with MTUS2 PMID:32296183; 5 more
- PCNP: enables, IPI with UHRF2 PMID:12176013; IPI with TERF2IP PMID:21044950; IPI with KLK6 PMID:32814053
- PSME3IP1: enables, IPI with TRAF2 PMID:25416956; IPI with PSME3 PMID:29934401; IPI with PSMA1 PMID:33961781; IPI with RPS11 PMID:33961781; 2 more
- CCL3: enables, IPI with IDE PMID:20959807; IPI with ZFP36 PMID:21784977; IPI with UniProtKB:Q2F862 PMID:26095031; IPI with UBQLN2 PMID:32296183; 1 more
- ANP32E: enables, IPI with MRGBP PMID:24463511
- PTPRT (protein tyrosine phosphatase receptor type T): enables, IPI with PTPRN PMID:16273344; IPI with UniProtKB:Q69ZK9 PMID:19816407; IPI with UniProtKB:Q6P9K9 PMID:19816407; IPI with UniProtKB:Q99K10 PMID:19816407; 5 more
- ELP6: enables, IPI with ELP5 PMID:22854966; IPI with ELP5 PMID:33961781
- PHYHIPL (phytanoyl-CoA 2-hydroxylase interacting protein like): enables, IPI with PDE9A PMID:25416956; IPI with MEI4 PMID:32296183; IPI with PDE9A PMID:32296183
- ARL14EP: enables, IPI with MYO1E PMID:21458045; IPI with ARL14 PMID:21458045; IPI with SETDB2 PMID:25416956; IPI with SETDB2 PMID:28514442; 6 more
- EHHADH: enables, IPI with BHLHE40 PMID:25416956; IPI with MID1 PMID:25416956; IPI with SSNA1 PMID:25416956; IPI with TRIM27 PMID:25416956; 129 more
- CLDN6: enables, IPI with CD81 PMID:20375010; IPI with OCLN PMID:20375010; IPI with MUC1 PMID:32296183; IPI with IGFBP5 PMID:32296183; 5 more
- AKAP8: enables, IPI with MCM2 (occurs in nucleus) PMID:12740381; IPI with MYCBP PMID:12740381; IPI with CASP3 PMID:16227597; IPI with HDAC3 PMID:16980585; 6 more
- PSEN2 (presenilin 2): enables, IPI with CIB1 PMID:10366599; IPI with SRI PMID:10748169; IPI with APH1B PMID:12297508; IPI with NCSTN PMID:12297508; 37 more
- SPATA17 (spermatogenesis associated 17): enables, IPI with KDM1B PMID:28514442; IPI with CALR PMID:32814053; IPI with DLST PMID:32814053; IPI with TMEM123 PMID:32814053; 2 more
- SURF6 (surfeit 6): enables, IPI with CSNK2A1 PMID:22113938; IPI with CSNK2A1 PMID:27705803; IPI with RPL22 PMID:32296183; IPI with FAM9B PMID:32296183
- ARHGEF39: enables, IPI with CALCOCO2 PMID:25416956; IPI with TIFA PMID:25416956; IPI with CALCOCO2 PMID:31515488; IPI with TIFA PMID:31515488; 1 more
